GO term: purine ribonucleoside monophosphate biosynthetic process
Species: Candida dubliniensis CD36
Database: Gene Ontology annotations
Description: The chemical reactions and pathways resulting in the formation of purine ribonucleoside monophosphate, a compound consisting of a purine base linked to a ribose sugar esterified with phosphate on the sugar.
Identifier: GO:0009168
Synonyms: purine ribonucleoside monophosphate anabolism; purine ribonucleoside monophosphate biosynthesis; purine ribonucleoside monophosphate formation; purine ribonucleoside monophosphate synthesis
Parent terms: is a purine nucleoside monophosphate biosynthetic process; is a ribonucleoside monophosphate biosynthetic process; is a purine ribonucleoside monophosphate metabolic process
Child terms with annotated genes: AMP biosynthetic process (3); IMP biosynthetic process (5)
Aspect: biological process
Evidence codes: IEA electronic annotation

Genes annotated directly (2):
- AAH1 (adenine deaminase): acts upstream of or within, IEA
- CD36_18110 (AMP deaminase): acts upstream of or within, IEA

Further genes annotated to more specific terms (7):
ADE12 ADE13 ADE17 ADE2 ADE5,7 ADE6 APT1
